# apoptotic chromosome condensation (GO:0030263)

Organism: Homo sapiens
Source: miEAA, GO Annotations indirect mature

microRNAs (79):
hsa-miR-4476 hsa-miR-18a-5p hsa-miR-21-5p hsa-miR-561-3p hsa-miR-1292-3p hsa-miR-4478 hsa-miR-93-3p hsa-miR-134-3p hsa-miR-151a-5p hsa-miR-203a-3p hsa-miR-421 hsa-miR-708-5p hsa-miR-3929 hsa-miR-196a-3p hsa-miR-1227-5p hsa-miR-524-5p hsa-miR-218-5p hsa-miR-124-3p hsa-miR-505-5p hsa-miR-939-3p hsa-miR-1285-3p hsa-miR-663b hsa-miR-3915 hsa-miR-6852-5p hsa-miR-7108-5p
hsa-miR-324-5p hsa-miR-1226-3p hsa-miR-221-3p hsa-miR-1255b-2-3p hsa-miR-128-2-5p hsa-miR-340-5p hsa-miR-186-5p hsa-miR-6849-3p hsa-miR-7114-5p hsa-miR-106b-5p hsa-miR-7-2-3p hsa-miR-7-1-3p hsa-miR-495-3p hsa-miR-128-1-5p hsa-miR-4529-5p hsa-miR-508-5p hsa-miR-449b-3p hsa-miR-3187-3p hsa-miR-485-5p hsa-miR-6877-5p hsa-miR-6860 hsa-miR-5189-5p hsa-miR-6884-5p hsa-miR-151b hsa-miR-3187-5p
hsa-miR-520d-5p hsa-miR-766-3p hsa-miR-589-5p hsa-miR-4640-3p hsa-miR-4786-3p hsa-miR-6762-5p hsa-miR-331-3p hsa-miR-5688 hsa-miR-7-5p hsa-miR-193b-3p hsa-miR-4533 hsa-miR-3928-3p hsa-miR-4256 hsa-miR-612 hsa-miR-4292 hsa-miR-6876-5p hsa-miR-6845-5p hsa-miR-4524b-3p hsa-miR-665 hsa-miR-6512-3p hsa-miR-93-5p hsa-miR-6791-5p hsa-miR-4750-3p hsa-miR-335-5p hsa-miR-6720-5p
hsa-miR-4428 hsa-miR-7160-5p hsa-miR-3668 hsa-miR-661
